GO term: small GTPase-mediated signal transduction
Species: Xenopus tropicalis
Database: Gene Ontology annotations
Description: An intracellular signaling cassette in which a small monomeric GTPase relays a signal.
Identifier: GO:0007264
Synonyms: small GTPase mediated signal transduction
Parent terms: is a intracellular signaling cassette
Child terms with annotated genes: Ras protein signal transduction (35); Rho protein signal transduction (28); Rac protein signal transduction (4); Rab protein signal transduction (10); Ral protein signal transduction (4); Rap protein signal transduction (10)
Aspect: biological process
Evidence codes: IBA biological aspect of ancestor; IEA electronic annotation

Genes annotated directly (3):
- ralbp1 (ralA binding protein 1): acts upstream of or within, IEA | involved in, IBA
- tiam1 (T cell lymphoma invasion and metastasis): acts upstream of or within, IEA | involved in, IBA
- arhgef18 (Rho/Rac guanine nucleotide exchange factor 18): acts upstream of or within, IEA | involved in, IBA

Genes annotated directly: acts upstream of or within, IEA (64):
- rhobtb2 (Rho related BTB domain containing 2)
- dock9 (dedicator of cytokinesis 9)
- LOC116408406 (rho-related BTB domain-containing protein 2-like)
- plce1 (phospholipase C epsilon 1)
- rasgef1b (RasGEF domain family member 1B)
- ralgps2 (Ral GEF with PH domain and SH3 binding motif 2)
- sos1 (SOS Ras/Rac guanine nucleotide exchange factor 1)
- rhoh (ras homolog family member H)
- rhov (ras homolog family member V)
- gdi2 (GDP dissociation inhibitor 2)
- ralgps1 (Ral GEF with PH domain and SH3 binding motif 1)
- gdi1 (GDP dissociation inhibitor 1)
- rabif (RAB interacting factor)
- rasgrf2 (Ras protein specific guanine nucleotide releasing factor 2)
- dock3 (dedicator of cytokinesis 3)
- rhoq (ras homolog family member Q)
- rapgef5 (Rap guanine nucleotide exchange factor 5)
- dock7 (dedicator of cytokinesis 7)
- rhob (ras homolog family member B)
- dock11 (dedicator of cytokinesis 11)
- rgl2 (ral guanine nucleotide dissociation stimulator like 2)
- rasgrp3 (RAS guanyl releasing protein 3)
- kndc1 (kinase non-catalytic C-lobe domain (KIND) containing 1)
- rasgrp2 (RAS guanyl releasing protein 2 (calcium and DAG-regulated))
- rasgrf1 (Ras protein specific guanine nucleotide releasing factor 1)
- sh2d3c (SH2 domain containing 3C)
- chm (choroideremia (Rab escort protein 1))
- rasgef1a (RasGEF domain family member 1A)
- rhou (ras homolog family member U)
- rnd3 (Rho family GTPase 3)
- dock2 (dedicator of cytokinesis 2)
- rapgef2 (Rap guanine nucleotide exchange factor 2)
- rac1 (Rac family small GTPase 1)
- rhof (ras homolog family member F (in filopodia))
- rhoa.2 (ras homolog gene family, member A, gene 2)
- rhoc (ras homolog family member C)
- dock5 (dedicator of cytokinesis 5)
- dock6 (dedicator of cytokinesis 6)
- rasgrp4 (RAS guanyl releasing protein 4)
- rhoj (ras homolog family member J)
- rapgef6 (Rap guanine nucleotide exchange factor 6)
- dock8 (dedicator of cytokinesis 8)
- LOC101731830 (breast cancer anti-estrogen resistance protein 3)
- dock4 (dedicator of cytokinesis 4)
- rapgef4 (Rap guanine nucleotide exchange factor 4)
- rhoa (ras homolog family member A)
- rapgef1 (Rap guanine nucleotide exchange factor 1)
- rac3 (Rac family small GTPase 3)
- rhobtb1 (Rho related BTB domain containing 1)
- LOC101730580 (rab GDP dissociation inhibitor beta)
- bcar3 (BCAR3, NSP family adaptor protein)
- rapgef3 (Rap guanine nucleotide exchange factor 3)
- sos2 (SOS Ras/Rho guanine nucleotide exchange factor 2)
- rhog (ras homolog family member G)
- dock10 (dedicator of cytokinesis 10)
- ralgds (ral guanine nucleotide dissociation stimulator)
- rasgrp1 (RAS guanyl releasing protein 1)
- rac2 (Rac family small GTPase 2)
- rapgefl1 (Rap guanine nucleotide exchange factor like 1)
- cdc42 (cell division cycle 42)
- rhog2 (RHOG family member 2)
- rnd1 (Rho family GTPase 1)
- rgl3 (ral guanine nucleotide dissociation stimulator like 3)
- dock1 (dedicator of cytokinesis 1)

Genes annotated directly: involved in, IBA (22):
- akap13 (A-kinase anchoring protein 13)
- arhgap1 (Rho GTPase activating protein 1)
- arhgap12 (Rho GTPase activating protein 12)
- arhgap15 (Rho GTPase activating protein 15)
- arhgap27 (Rho GTPase activating protein 27)
- arhgap30 (Rho GTPase activating protein 30)
- arhgap31 (Rho GTPase activating protein 31)
- arhgap32 (Rho GTPase activating protein 32)
- arhgap33 (Rho GTPase activating protein 33)
- arhgap8 (Rho GTPase activating protein 8)
- arhgap9 (Rho GTPase activating protein 9)
- arhgef2 (Rho/Rac guanine nucleotide exchange factor 2)
- arhgef28 (Rho guanine nucleotide exchange factor 28)
- diras1 (DIRAS family GTP binding RAS like 1)
- diras3 (DIRAS family GTP binding RAS like 3)
- ralgapa1 (Ral GTPase activating protein, alpha subunit 1 (catalytic))
- rheb (Ras homolog, mTORC1 binding)
- rhebl1 (RHEB like 1)
- tsc2 (TSC complex subunit 2)
- vav1 (vav guanine nucleotide exchange factor 1)
- vav2 (vav guanine nucleotide exchange factor 2)
- vav3 (vav guanine nucleotide exchange factor 3)

Further genes annotated to more specific terms (67):
- arhgap35 (Rho GTPase activating protein 35)
- arhgap5 (Rho GTPase activating protein 5)
- arhgdia (Rho GDP dissociation inhibitor (GDI) alpha)
- arhgdib (Rho GDP dissociation inhibitor (GDI) beta)
- arhgdig (Rho GDP dissociation inhibitor (GDI) gamma)
- arhgef11 (Rho guanine nucleotide exchange factor 11)
- arhgef12 (Rho guanine nucleotide exchange factor 12)
- brap (BRCA1 associated protein)
- cdc42ep1 (CDC42 effector protein 1)
- cdc42ep2 (CDC42 effector protein 2)
- cdc42ep3 (CDC42 effector protein 3)
- cdc42ep4 (CDC42 effector protein 4)
- cdc42ep5 (CDC42 effector protein 5)
- ctnnal1 (catenin alpha-like 1)
- dok1 (docking protein 1)
- eps8 (epidermal growth factor receptor pathway substrate 8)
- eps8l1 (EPS8 like 1)
- eps8l2 (EPS8-like 2)
- eps8l3 (EPS8-like 3)
- garre1 (granule associated Rac and RHOG effector 1)
- gna13 (guanine nucleotide binding protein (G protein), alpha 13)
- hras (HRas proto-oncogene, GTPase)
- krasl (KRAS proto-oncogene, GTPase like)
- ksr1 (kinase suppressor of ras 1)
- ksr2 (kinase suppressor of ras 2)
- LOC101730410
- LOC733735
- map3k20 (mitogen-activated protein kinase kinase kinase 20)
- mapkapk5 (mitogen-activated protein kinase-activated protein kinase 5)
- mras (muscle RAS oncogene homolog)
- ngfr (nerve growth factor receptor)
- nisch (nischarin)
- nkiras1 (NFKB inhibitor interacting Ras-like 1)
- nkiras2 (NFKB inhibitor interacting Ras like 2)
- nradd (neurotrophin receptor associated death domain)
- nras (neuroblastoma RAS viral (v-ras) oncogene homolog)
- phactr4 (phosphatase and actin regulator 4)
- rab12 (RAB12, member RAS oncogene family)
- rab15 (RAB15, member RAS oncogene family)
- rab21 (RAB21, member RAS oncogene family)
- rab30 (RAB30, member RAS oncogene family)
- rab33a (RAB33A, member RAS oncogene family)
- rab33b (RAB33B, member RAS oncogene family)
- rab35 (RAB35, member RAS oncogene family)
- rab39b (RAB39B, member RAS oncogene family)
- rab4b (RAB4B member RAS oncogene family)
- rab9a (RAB9A, member RAS oncogene family)
- racgap1 (Rac GTPase activating protein 1)
- racgap1.2 (Rac GTPase activating protein 1 gene2)
- rala (v-ral simian leukemia viral oncogene homolog A (ras related))
- ralb (v-ral simian leukemia viral oncogene homolog B)
- ralgapa2 (Ral GTPase activating protein, alpha subunit 2 (catalytic))
- ralgapb (Ral GTPase activating protein, beta subunit (non-catalytic))
- rap1a (RAP1A, member of RAS oncogene family)
- rap1b (RAP1B, member of RAS oncogene family)
- rap2a (RAP2A, member of RAS oncogene family)
- rap2b (RAP2B, member of RAS oncogene family)
- rap2c (RAP2C, member of RAS oncogene family)
- rassf1 (Ras association domain family member 1)
- rit1 (Ras-like without CAAX 1)
- rock1 (Rho-associated, coiled-coil containing protein kinase 1)
- rock2 (Rho-associated, coiled-coil containing protein kinase 2)
- rras (RAS related)
- rras2 (RAS related 2)
- sema4g (semaphorin 4G)
- usp8 (ubiquitin specific peptidase 8)
- XB5822256 (provisional ortholog of CDC42 effector protein 2)
